Disease: Abnormality of the larynx
Species: Homo sapiens
Database: DisGeNET, all sources
UMLS: C4021777
Class: Anatomical Abnormality

Score 0.1 to 0.3 (11):
- SERPING1 (serpin family G member 1)
- DHCR7 (7-dehydrocholesterol reductase)
- PLG (plasminogen)
- WNT3 (Wnt family member 3)
- LONP1 (lon peptidase 1, mitochondrial)
- RAI1 (retinoic acid induced 1)
- MKS1 (MKS transition zone complex subunit 1)
- CHD7 (chromodomain helicase DNA binding protein 7)
- ANO3 (anoctamin 3)
- PORCN (porcupine O-acyltransferase)
- RSPO2 (R-spondin 2)
